# Pronoun reversal

Organism: Homo sapiens
Source: Human Phenotype Ontology gene annotations

Atypical language features characterized by first vs. second or third person pronoun errors such as using 'you' or 'he/she' in place of 'I'.

Genes with this phenotype in their diseases (1):
- CHD8 (chromodomain helicase DNA binding protein 8): intellectual developmental disorder with autism and macrocephaly (OMIM:615032, 1/1)

Identifier: HP:4000073
Parent terms: is a Abnormal language feature
